# P-type monovalent copper transporter activity

Organism: Candida albicans SC5314
Source: Gene Ontology annotations
Aspect: molecular function
Evidence codes: IBA biological aspect of ancestor; IMP mutant phenotype; ISS sequence or structural similarity

Enables the transfer of a solute or solutes from one side of a membrane to the other according to the reaction: ATP + H2O + Cu+(in) = ADP + phosphate + Cu+(out).

Genes annotated directly (2):
- CCC2 (Cu(2+)-transporting P-type ATPase): enables, IBA
- CRP1 (Crp1p): enables, IMP PMID:10940034; ISS PMID:10737803; ISS PMID:10940034; IBA

Identifier: GO:0140581
Parent terms: is a copper ion transmembrane transporter activity; is a P-type ion transporter activity; is a ATPase-coupled monoatomic cation transmembrane transporter activity
